Organism: Homo sapiens
Source: DisGeNET, all sources
Class: Finding

Score 0.1 to 0.3 (7):
NPHP1, KIAA0586, TMEM216, AHI1, INPP5E, CSPP1, TMEM67

Disease: Elongated superior cerebellar peduncle
UMLS: C3810214
